Organism: Homo sapiens
Source: ChEA3 tissue library, muscle
Content: genes co-expressed with the factor in samples of this tissue

Co-expressed genes (300):
ISOC1, IRX4, PDK1, MAT1A, SMYD1, HMGCLL1, FGF18, GJA3, PPP1R13B, RXRG, HDAC5, MKRN1, PRDM16, ATP5F1B, ATP5F1A, HID1, FXYD6, PLCXD3, SLC30A3, RBM38, PRDX2, CCDC85C, MYL3, MYZAP, KCNJ5,
ENTREP1, SCMH1, GPI, BMP7, AMT, AMHR2, CREM, RADIL, NFYC, TAFA4, MOAP1, PPP2R5A, JUP, PPP1R14C, SPSB4, MDH1, OBSL1, RTN4RL1, GATA5, USP28, ADRA2B, CLDN9, MYCN, AKAP8L, BZW2,
TBX20, DOK4, EXTL3, MTUS2, MYH6, CYFIP2, HMGN3, TRIM24, ATP1B1, HSPB7, CLCNKB, CDK16, MAPK4, TMOD1, SLC25A3, SMAP1, PRKCH, NKX2-5, TPI1, CACNB2, ODAM, PKP2, CCDC160, MEF2A, NUDT4,
EFNB3, GGA2, RHOQ, SNTA1, PDLIM5, TSPAN15, GBA2, KLHDC3, GOLGA2P7, ST6GAL1, HSDL1, VCAM1, WNT11, RNF150, ROGDI, RNF5, GATA4, SNRPN, KDM4B, HK1, FBN2, RCAN2, CITED4, ANKMY2, EPHA8,
SOBP, TMEM121B, MPPED2, BRINP2, LNX2, TSC22D1, CTNNBIP1, KLHDC8B, TAB2, ADAMTS19, GCOM1, ZNF467, PTH1R, DIPK1B, PAIP1, CDH3, RIMKLA, INPP5A, ERBB4, KLHDC9, ACVR1B, DENND5B, APBB1, MLF1, NARF,
KLC4, FAM131C, CLDN19, PRUNE1, MARCHF11, SMARCD3, FAM222A, RBM20, RAVER2, PCDHAC2, FAM162A, PHACTR1, SYT13, UNC45B, VDAC2, CS, RASL10B, PDHA1, HCN4, F11R, PICK1, NOD1, DOC2GP, RBM24, LAPTM4B,
CGNL1, EZR, ZSCAN2, UBE2O, RP11-415I12.2, RHOT1, DNAJC5G, DLAT, BNIP3, TNNI1, RCSD1, TBKBP1, TMEM163, ALPK2, FNTB, AFG3L2, CXXC4, ZNF436, FH, GNG7, GAB1, SAMD1, CRACR2B, PLAGL2, COL11A2,
RSPO3, DMAC2, CLCNKA, PRKCZ, LDB3, ASH2L, HOXB1, TMEM245, FAM78A, MAP2K4, DCAF11, WFIKKN1, SPHKAP, BCAT2, CDKN1B, HDHD5, CCDC141, MTFR1L, EFNA1, ACSF2, OAZ2, ATP1B2, ATP5MC3, FAHD2B, FHOD3,
PHKA2, ANKRD63, CASP9, NEURL2, MITF, KCNN2, DNMT3A, PACRG, CRLS1, GUCY1A1, SORCS3, NAA40, S1PR1, MTARC2, DNAJC6, PCBD1, PAK6, BMP5, RP11-561C5.4, ERMP1, PCDHAC1, TLCD4, FREM2, PLN, PPP1CC,
CIRBP, SYNGR2, NREP, AP1S2, NT5M, BIK, ESRRG, REPIN1, ALKBH5, ECI1, NPFFR2, PANK1, RYR2, PPP1R26, MYLK3, REEP6, RP11-217O12.1, NDRG4, ZSWIM5, ARHGAP31, COX5A, GALT, MARK1, RALGPS1, TARDBPP2,
EPHX2, SMIM10L2A, ZNF672, AIFM1, PRXL2A, DPF3, ARTN, ADGRB2, TLE6, IMMT, BCL9, RCOR2, GREB1, RALYL, H1-10, HAND2, ERBB2, ABLIM1, UQCRC2, ANKZF1, ABHD18, RASSF5, ARID3B, USP30, SDHA,
FAM201B, KLHL25, YPEL2, CIB2, KCNH2, FOXH1, KLHL14, VSTM2L, SMYD2, PWWP3B, ATXN7L3B, TNFRSF19, NOAZFP, FRAT2, CORIN, PFKP, PPP1R16A, IFNLR1, ALDH4A1, PDE6B, PANK4, NKX2-6, SORCS1, CASKIN1, ZSCAN18

Transcription factor: HEY2 (hes related family bHLH transcription factor with YRPW motif 2)
